Organism: Homo sapiens
Source: MSigDB 2026.2.Hs, GO biological process

Members (6):
PTGER3 KCNQ1 SCT NMU HIP1R TFF2

Gene set: GOBP_REGULATION_OF_GASTRIC_ACID_SECRETION
regulation of gastric acid secretion
Exact source: GO:0060453
